microRNA set: SLC37A3
Species: Homo sapiens
Database: miEAA, miRTarBase mature

microRNAs (15):
- hsa-miR-1250-3p
- hsa-miR-1305
- hsa-miR-136-5p
- hsa-miR-142-3p
- hsa-miR-181a-5p
- hsa-miR-3123
- hsa-miR-32-5p
- hsa-miR-3922-5p
- hsa-miR-3925-5p
- hsa-miR-483-3p
- hsa-miR-498-5p
- hsa-miR-561-5p
- hsa-miR-6794-3p
- hsa-miR-92a-3p
- hsa-miR-92b-3p
